Organism: Homo sapiens
Source: Enrichr library Jensen TISSUES
Set type: genes or proteins expressed in a tissue or cell type
Resource: http://tissues.jensenlab.org/

Genes (113):
ACE AKT1 ALB ANG ANGPT1 ANGPT2 ANXA5 APOE ATR CADM1 CASP3 CASP9 CAT CAV1 CCL2 CD34 CD44 CDH17 CDH5 COL18A1 CSF2 CTNNB1 CX3CL1 CXCL12 CXCL8
CYCS DDAH1 DDAH2 DLL4 ECE1 EDN1 EGF ENG ESAM F10 F2R F3 FGF1 FGF13 FGF2 FLT1 HBA1 HGF HIF1A HMGB1 HMOX1 ICAM1 ICAM2 IFNG IL1A
IL1B IL4 IL6 ITGA4 ITGAL ITGAM ITGAV ITGB1 JUN KDR KLF2 KNG1 MAEA MAP2K1 MAP2K7 MAPK1 MAPK3 MAPK8 MCAM METAP2 MMP1 MMP14 MMP2 MMP9 MTOR
NFKBIA NOS3 NOX4 NRP1 OLR1 PARP1 PGF PLAT PLAU PLAUR PLG PPARG PROCR PTGS2 PTK2 PXN RALGDS RHOA SELL SELP SERPINE1 SIRT1 SRC STAT3 TEK
TFPI TGFB1 THBD THBS1 TIMP1 TIMP2 TLR4 TNF TP53 VCAM1 VEGFA VTN VWF

Gene set: HUVEC_cell
